Organism: Mus musculus
Source: Gene Ontology annotations
Aspect: biological process
Evidence codes: IMP mutant phenotype

Genes annotated directly (2):
- Ccdc88c (coiled-coil domain containing 88C): acts upstream of or within, IMP PMID:33929515
- Foxa1 (forkhead box A1): acts upstream of or within, IMP PMID:16214823

GO term: respiratory basal cell differentiation
The process in which a relatively unspecialized cell acquires the specialized features of a respiratory basal cell.
Identifier: GO:1902691
Synonyms: airway basal cell differentiation
Parent terms: is a stem cell differentiation
